Experiment (factor, PMID, method, cell type, species): SRY 22984422 CHIPCHIP TESTIS RAT
Species: Rattus norvegicus (genes given as human orthologs)
Database: ChEA3, literature ChIP-seq library
Content: genes bound by the factor in one published ChIP-seq study

Putative targets (157):
ABCA2, ACTN4, ACTR1B, ADAM23, ADAP2, ADCY3, ADD1, ADGRA1, AGPAT1, ALDH3A1, AMIGO1, ANP32A, APOC1, ARHGAP9, ARL9, AVPR1B, AXIN1, BAK1, BICRA, BLVRB, BMAL1, BOLA1, BPIFB6, BRD9, CAPN7,
CBLIF, CBLN4, CCDC17, CD163, CD7, CD74, CDC20, CDX2, CHRNA3, CIMIP2A, CMTM1, CNGA3, CRIP1, CYP11A1, CYP26A1, DAPK3, DHODH, DLL3, DPM3, DTX3L, EEF2, ENOPH1, EXOSC3, F2RL2, FAM110B,
FAM3B, FDXR, FETUB, FKBPL, FLRT2, GCOM1, GGNBP1, GIPC2, GJB4, GJB5, GPR39, GRIP2, GSTM3, HAL, HEMK1, HES2, HIRIP3, HMGA1, HNRNPDL, ID2, INO80E, INSL3, ITGA5, JPT2, KATNB1,
KCNC3, KCNH6, KCNJ11, KCNN3, KCNS1, KCTD3, KRT14, KRT8, LAG3, LIX1L, LMNA, LRRC14, LTA, LY6G6D, LY6G6E, MAP1S, MAP2K7, MAX, MPPED1, MPZL1, MTHFD1, NAT8B, NDUFS4, NECAB3, NELFB,
NEURL1, NMUR1, NR4A3, NSG1, NXT1, OLFML2B, ONECUT1, PANX1, PBK, PCDHA3, PCGF2, PDE9A, PDZK1IP1, PGPEP1, PRIMA1, PROCA1, PROCR, RAB34, RAB3C, RABL3, RASAL3, RECQL4, RHOBTB2, RNF111, RNF5,
RPL41, RPS24, RSPO3, S1PR4, SBNO1, SCN4A, SCN5A, SCX, SLC30A2, SLC35A2, SLC50A1, SPATA9, SV2C, TBKBP1, THAP1, TMEM119, TMEM25, TMEM95, TNF, TOMM20, TPRA1, TRIP13, TSPAN33, TTC36, TTYH1,
UAP1L1, UBR7, UCMA, UFC1, UNC13A, UQCRC2, USP21
